GO term: O-fucosylpeptide 3-beta-N-acetylglucosaminyltransferase activity
Species: Xenopus laevis
Database: Gene Ontology annotations
Description: Catalysis of the transfer of a beta-D-GlcNAc residue from UDP-D-GlcNAc to the fucose residue of a fucosylated protein acceptor.
Identifier: GO:0033829
Parent terms: is a acetylglucosaminyltransferase activity
Aspect: molecular function
Evidence codes: IEA electronic annotation

Genes annotated directly (3):
- rfng.L (RFNG O-fucosylpeptide 3-beta-N-acetylglucosaminyltransferase L homeolog): enables, IEA
- lfng.S (LFNG O-fucosylpeptide 3-beta-N-acetylglucosaminyltransferase S homeolog): enables, IEA
- lfng.L (LFNG O-fucosylpeptide 3-beta-N-acetylglucosaminyltransferase L homeolog): enables, IEA
